Relations of Homo sapiens PRAMEF8 in curated interaction databases, through Pathway Commons

PRAMEF8 interacts with CUL3 (BioGRID) [PMID 25011449]; PRAMEF12 (BioGRID) [PMID 33961781].